positive regulation of adaptive immune response based on somatic recombination of immune receptors built from immunoglobulin superfamily domains
Macaca mulatta, Gene Ontology annotations

Any process that activates or increases the frequency, rate, or extent of an adaptive immune response based on somatic recombination of immune receptors built from immunoglobulin superfamily domains. An example of this process is found in the Gnathostomata.

Identifier: GO:0002824
Parent terms: is a positive regulation of adaptive immune response; is a regulation of adaptive immune response based on somatic recombination of immune receptors built from immunoglobulin superfamily domains
Regulates: positively regulates adaptive immune response based on somatic recombination of immune receptors built from immunoglobulin superfamily domains
Child terms with annotated genes: positive regulation of T cell mediated immunity (60); positive regulation of B cell mediated immunity (20); positive regulation of T-helper 1 type immune response (12); helper T cell enhancement of adaptive immune response (1); positive regulation of T-helper 17 type immune response (11)
Aspect: biological process
Evidence codes: IEA electronic annotation

Genes annotated directly (1):
- MALT1 (MALT1 paracaspase): involved in, IEA

Further genes annotated to more specific terms (91):
MAMU-DRA, CD1B, ZP3, FZD5, LOC694466, IL12A, LOC106995452, YWHAG, CD81, SHLD1, CD1A, PRKAA1, CLEC7A, MAD2L2, CD4, STX7, CD1C, MR1, PLA2G4A, MSH2, MAMU-F, MAMU-A3, PRKCZ, IL1R1, IL1B,
PVR, CD1E, IL18, HMCES, TNFSF12, PMS2, TRAF6, NECTIN2, CYRIB, TNFSF13, CD7, A0A5F7Z919, IL4, LOC114678803, PRKCQ, IL23A, A0A5F8A6E2, A0A5F8AGU7, LOC694135, NLRP10, TP53BP1, B2M, AZGP1, ZBTB1, IL18R1,
NLRP3, OPA1, CD226, CARD9, MAP3K7, RIF1, LOC694600, TFRC, IL23R, RSAD2, TBX21, BRD2, LOC694372, PAXIP1, MAMU-E, LOC719702, TREM2, SLC22A13, LOC106998081, TGFB1, LOC694076, IL40, IL12B, DENND1B, LOC100426197,
CD1D, TRAF2, MLH1, H9H2Y6, LOC720132, IL12RB1, NXPE3, LOC714190, CCR2, FADD, LOC694341, EP300, KMT5C, H9H333, CLEC6A, FBXO38
